phenobarbital
Homo sapiens, DSigDB

Evidence: PubChem bioassay activity

Targets (1):
- DRD3 (dopamine receptor D3)
